response to light intensity
Rattus norvegicus, Gene Ontology annotations

Any process that results in a change in state or activity of a cell or an organism (in terms of movement, secretion, enzyme production, gene expression, etc.) as a result of a light intensity stimulus.

Identifier: GO:0009642
Parent terms: is a response to light stimulus
Child terms with annotated genes: response to high light intensity (6); response to low light intensity stimulus (2); response to absence of light (3); light adaption (3); cellular response to light intensity (6); background adaptation (2)
Aspect: biological process
Evidence codes: IDA direct assay; IEP expression pattern; ISO sequence orthology

Genes annotated directly (9):
- Gnat1 (G protein subunit alpha transducin 1): acts upstream of or within, ISO | involved in, IDA PMID:11931744
- Cat (catalase): involved in, IEP PMID:17514533
- Cntf (ciliary neurotrophic factor): involved in, IEP PMID:21076359
- Gnat2 (G protein subunit alpha transducin 2): acts upstream of or within, ISO | involved in, IDA PMID:17591908
- Kcnc1 (potassium voltage-gated channel subfamily C member 1): involved in, IEP PMID:18708127
- Kcnc2 (potassium voltage-gated channel subfamily C member 2): involved in, IEP PMID:18708127
- Bdnf (brain-derived neurotrophic factor): involved in, IEP PMID:21076359
- Cntnap2 (contactin associated protein 2): involved in, ISO
- mt-Nd3 (NADH dehydrogenase 3, mitochondrial): involved in, IEP PMID:15277468

Genes annotated directly: acts upstream of or within, ISO (6):
- Cnga3 (cyclic nucleotide gated channel subunit alpha 3)
- Ext1 (exostosin glycosyltransferase 1)
- Frmpd1 (FERM and PDZ domain containing 1)
- Gpsm2 (G-protein signaling modulator 2)
- Pde6c (phosphodiesterase 6C)
- Rho (rhodopsin)

Further genes annotated to more specific terms (11):
Akt2, Slc24a2, Mmp9, Hmgcs1, Prph2, Tent2, Slc24a4, Scn11a, Rgs9, Gnb5, Rdh13
